Organism: Homo sapiens
Source: Enrichr library GeDiPNet 2023
Set type: genes associated with a disease
Resource: http://gedipnet.bicnirrh.res.in/

Genes (16):
- AK2 (adenylate kinase 2)
- CSF3R (colony stimulating factor 3 receptor)
- CXCR2 (C-X-C motif chemokine receptor 2)
- CXCR4 (C-X-C motif chemokine receptor 4)
- ELANE (elastase, neutrophil expressed)
- G6PC3 (glucose-6-phosphatase catalytic subunit 3)
- GATA2 (GATA binding protein 2)
- GFI1 (growth factor independent 1 transcriptional repressor)
- HAX1 (HCLS1 associated protein X-1)
- JAGN1 (jagunal vesicle mediated transporter 1)
- LAMTOR2 (late endosomal/lysosomal adaptor, MAPK and MTOR activator 2)
- RMRP (RNA component of mitochondrial RNA processing endoribonuclease)
- SRP54 (signal recognition particle 54)
- TCIRG1 (T cell immune regulator 1, ATPase H+ transporting V0 subunit a3)
- VPS45 (vacuolar protein sorting 45 homolog)
- WAS (WASP actin nucleation promoting factor)

Gene list: Congenital Neutropenia
